increased trabecular bone volume
Mus musculus (genes given as human orthologs), Harmonizome dataset MPO Gene-Phenotype Associations

increase in the amount of space occupied by trabecular bone tissue in the skeleton (Mammalian Phenotype Ontology, MP_0010878)

Link: http://www.informatics.jax.org/searches/Phat.cgi?id=MP:0010878
Set type: phenotype
Association: gene-phenotype associations from phenotyping studies of knockout mice
Measurement: association by various assays depending on phenotype

Genes (28):
- ADIPOQ (adiponectin, C1Q and collagen domain containing)
- PLCG2 (phospholipase C gamma 2)
- TYROBP (transmembrane immune signaling adaptor TYROBP)
- PYY (peptide YY)
- GATA1 (GATA binding protein 1)
- CCR2 (C-C motif chemokine receptor 2)
- CLCN7 (Cl-/H+ antiporter 7)
- CD47 (CD47 molecule)
- XYLT1 (xylosyltransferase 1)
- AGER (advanced glycosylation end-product specific receptor)
- ESRRA (estrogen related receptor alpha)
- PTPN2 (protein tyrosine phosphatase non-receptor type 2)
- NOS1 (nitric oxide synthase 1)
- STAT1 (signal transducer and activator of transcription 1)
- NFE2 (nuclear factor, erythroid 2)
- LRRK1 (leucine rich repeat kinase 1)
- JDP2 (Jun dimerization protein 2)
- SOST (sclerostin)
- CSF1 (colony stimulating factor 1)
- SIGLEC15 (sialic acid binding Ig like lectin 15)
- CTSK (cathepsin K)
- NCOR2 (nuclear receptor corepressor 2)
- NBR1 (NBR1 autophagy cargo receptor)
- PTPRE (protein tyrosine phosphatase receptor type E)
- GSK3B (glycogen synthase kinase 3 beta)
- VDR (vitamin D receptor)
- TMEM64 (transmembrane protein 64)
- TNFRSF11A (TNF receptor superfamily member 11a)
